Gene set: membrane organization (GO:0061024)
Species: Drosophila melanogaster
Database: FlyEnrichr library GO Biological Process GeneRIF
Set type: genes linked to the term through PubMed papers that mention both

Genes (18):
- ICA69 (Islet cell autoantigen 69 kDa)
- mesh (mesh)
- vari (varicose)
- crb (crumbs)
- serp (serpentine)
- Atf3 (Activating transcription factor 3)
- Ssk (Snakeskin)
- Rab2 (Rab2)
- kn (knot)
- Egfr (Epidermal growth factor receptor)
- cno (canoe)
- ct (cut)
- Rap1 (Rap1 GTPase)
- Tsp2A (Tetraspanin 2A)
- Sema1a (Semaphorin 1a)
- cher (cheerio)
- bou (boudin)
- pbl (pebble)
